Cell type: Effector Th2 cell, Esophagus
Species: Homo sapiens
Database: CellMarker 2.0
Papers: Single-cell RNA sequencing identifies inflammatory tissue T cells in eosinophilic esophagitis. The Journal of clinical investigation 2019 (PMID 30958799)
Tissue: Esophagus
Condition: normal

Marker genes (1):
- HPGDS (hematopoietic prostaglandin D synthase): experiment (PMID 30958799)
